Organism: Homo sapiens
Source: ChIP-Atlas target genes
Method: ChIP-seq peaks within 5 kb of the transcription start site, averaged over public experiments; at most 1,000 genes are listed

Genes ranked by mean peak score (1000):
CASC3, PPP1R3E, BCL2L2-PABPN1, BCL2L2, ETS2, STAT6, ITSN1, CRYZL1, SSBP2, NUP155, PTP4A2, CDC50A, MYO3A, PGAP1, NOL11, TRIB1, TGFB3, IFT43, SPIRE2, PIK3C2B, STX6, TLK1, HDDC2, BBX, DYRK1A,
GLIPR1L2, SPPL2A, HOXB9, SUFU, ACTR1A, FBN2, DDX3X, ERBB3, TSC22D4, NYAP1, SEPTIN7, CAMK2N1, PTPN4, TRAPPC9, NCBP3, IKZF5, ACADSB, ZNF566, SEZ6L2, ASPHD1, BCORL1, FER, IRX3, POLK, CERT1,
PCM1, FAM168A, FZD8, OPTN, CCDC3, PMAIP1, PHF23, GABARAP, DVL2, TMEM164, EMILIN2, CADM4, TUBA1C, SUZ12, CUL3, RABEP1, LHFPL2, LHX9, FUNDC2, F8, BTG2, NID1, SAMD4A, LMNA, IRX5,
CRNDE, EMP3, ODAD1, MKNK2, LPCAT4, TAOK1, SLC16A2, SALL2, PNMA2, DPYSL2, PKN3, CAMK4, FRG2C, FBXO11, R3HDM2, INHBC, USP14, IFI27L2, ATN1, CAP2, DOCK11, ACTR3, PDE1B, TSHZ3, NOL4L,
BCL11B, RCC2, SOX8, LMF1, PTPN13, KCNAB3, CNTROB, MDGA1, S100A2, GGPS1, ARID4B, RFX5, SPAG9, MATN1, GPR84, BRD10, WASF2, LARP1, YY1, USP22, PRPS2, MEIOSIN, FBXO46, PTMS, SPRY3,
USP32, P3H3, NUAK1, TXLNB, TC2N, CDK18, CA11, DHPS, RASSF2, SFXN2, ARL3, ZNF467, ST3GAL2, GTF2IRD2B, AJUBA, HEXB, PLXNB1, POU3F2, ZNF48, SEPTIN1, MYL11, SRCAP, LOC730183, PRMT8, NONO,
CNPY1, SCAF11, PRSS35, NAA80, HYAL3, HYAL1, TENM4, NF1, PKDCC, ZSWIM6, CACNB3, KRAS, PAXBP1, KIRREL1, MEGF11, RBFOX2, SRSF10, DRC8, PLEKHO2, PANK2, CCDC38, AMDHD1, SEMA6D, TMEM187, HCFC1,
PRKAR1A, TUT4, CCDC117, ELFN2, SPACA6, RBMS2, PPP5C, MANSC1, CCDC33, C1GALT1C1, FIBP, CCDC85B, PSMA4, GFRA2, ZNF71, NOP53, NTNG2, PRDM6, BCL3, TXNIP, ZNF503, ITGA5, FKBP5, ARMC12, RNF43,
RABGAP1L, FZD2, ITPKC, COQ8B, PRCC, FBXL19, SLCO2A1, USP9X, PIK3AP1, NLGN3, SLC16A6, ARSG, CBX8, AHCYL2, TSHZ2, LBX1, GRAMD1B, ZNRF2, PTPN9, TNNT1, PBX2, GPSM3, MTRNR2L1, ZNF780A, HDAC7,
EP300, SMURF1, SLC25A45, FRMD8, NRL, DCAF11, CDC42EP4, EPB41, TRIM56, GNAS, SYNCRIP, MARCHF6, TBX3, RNF19A, SERTAD1, USP38, ARHGAP5, KDM6B, TLNRD1, PRRC2B, IGF2BP1, TEN1, ACOX1, GBA1, PABIR3,
PABIR2, RCAN3, MICALL1, ARHGEF10, ERBIN, TRDMT1, KHDRBS1, XIAP, VWA7, GPR137, THAP4, IRF2, HES1, NFIA, DPY19L2, IGDCC4, SCNM1, LYSMD1, GRK3, HIVEP2, USP34, LGALS1, C1orf21, RAB6B, CCN3,
RPL23A, RAB34, IGF2BP3, TRAPPC3, MAP7D1, SELENOF, HS2ST1, ZNF862, PPP1R9B, APPBP2, RARA, PPP1R12A, AHNAK, GPR85, PTMA, PTEN, KLLN, STX10, IER2, SLC43A1, OSMR, SCARA3, SIX2, ISYNA1, RAB11FIP2,
ARF3, SLC3A2, IKZF4, AMOTL1, SLC39A11, ITPR1, NUP133, NUMB, RASA4B, SPAAR, HRCT1, MAX, MEA1, KLHDC3, GAB1, CACNB4, YWHAG, ABI1, DLG3, ZNF524, FIZ1, OBSL1, INHA, TOB2, COL5A1,
SURF2, SURF1, SAMD4B, SEC63, RAB10, WDFY3, INSM1, ZFHX4, NRBF2, PXK, PLEC, FBN3, UBE4B, AGFG2, COTL1, FAIM, SLC7A2, SLC4A2, CDK5, NKX2-2, MAML3, GUCA2A, FSTL1, NLGN1, INKA2,
DDX20, NCS1, AP2S1, RTN4RL1, DPH1, SPATA9, RHOBTB3, ZNF595, UBTD2, FOSL2, CBX4, DUX4, EIF4A1, CD2AP, APLN, IER5L, CCND2, MNT, CAND1, CKB, LAMA3, TMEM198, CHPF, ZNF384, PPP4R3A,
LHX6, DDI2, SNX33, FST, SIPA1L1, MCAM, SEMA3B, FYN, MRC2, PRR19, PAFAH1B3, BDKRB2, FKBP1A, SFTPC, BMP1, B3GALNT2, PRKCZ, ASH1L, KCTD15, HOXB13, ARHGAP24, PCF11, HMGA2, IL2RB, CUL4B,
AHDC1, PRDX1, RIN3, METTL21A, AP3M1, ADK, NSUN4, PAK2, ZNF462, FABP6, ZFP36, SYNPO, RIMKLB, PLEKHG2, SMAP2, PTCH1, FLNA, RIMS2, CHST3, FOXO3, FAT4, SH2D4A, PLA2G7, SPRY2, MFAP4,
SHKBP1, LRRC8B, LRRC75B, DEDD, ARC, FGF11, CHRNB1, ACVR1, BEX1, GTPBP6, NIM1K, TFAP2A, ZNF423, STAU2, CMTM3, CPNE9, CRIP2, PRR14, CRHR1, HNRNPU, ZNF148, ERVH48-1, BCL9, PPP3R1, PRTFDC1,
SPDYE14, SPDYE10, RUFY4, CLIC4, ATOSB, C10orf67, ISLR, SLC6A1, ZNF740, CSAD, NOVA1, DSE, DYRK1B, SLC29A2, CMBL, ABR, EPHA10, ASF1B, TMEM221, ATP2A2, G0S2, CHST7, FLI1, UBQLN4, LAMTOR2,
MRPL1, NRSN2, HOXD11, PTGIR, CDC14A, ERICH6, ADAM15, ORMDL3, TNS2, GLI3, SLC25A22, UST, FBXL14, PDCD4, DNAJC14, ZNF592, TNFRSF12A, THOC6, HCFC1R1, CLDN6, SLC16A14, BNIP3, IDNK, NPTN, MEF2C,
TPM2, PAK1, MSRB2, TESK2, OCIAD1, HMCES, RNF5, EVPL, CD276, AGPAT1, LCK, LAMA4, ZNF205, FIGN, DNM1, CIZ1, FAM131B, INTS3, OLIG2, HIP1R, ATF7-NPFF, ATF7, ACYP2, TGIF1, CKMT1A,
UNC45A, HDDC3, SPTAN1, ERF, C1R, HRH2, PANK1, PHF21A, GNAO1, WDTC1, RBP5, CLSTN3, GPBP1, NTS, UBE2E2, MXRA7, IRF2BPL, RGMB, HES4, ZNF521, ETV4, ZNF674, MDFIC, FEM1B, SEMA5B,
LY6G6D, C17orf58, CCT5, ATPSCKMT, JARID2, GPRC5C, ZNFX1, EPB41L1, CHD8, EPHX4, NR2F1, NACAD, ZYX, MARCHF7, ADAMTS3, SLC16A1, OLFML2A, ARHGEF6, TENT5B, RFX2, BHLHE40, PDLIM7, EFNB3, SLC1A4, WBP1L,
SLC1A5, PPM1D, IREB2, WBP4, SGCG, ELF1, SCARB1, NPRL3, CD63, FRG2, THRA, EBF1, ALX4, TGFB1, ALDOA, SCN4B, KRT80, VPS13B, PKM, E2F3, KCNC3, GRIN3B, SYCN, MTMR4, ADAM10,
NKX6-1, MAP1B, STX3, DDR1, INTS6L, FOXP4, SEMA4D, BRPF3, PHLDB3, DLX4, AUTS2, C6orf136, PPP4R2, TBC1D16, CCDC40, PDP1, SMAD2, CROCC, SLC38A2, HSCB, DVL3, CHEK2, ZHX2, HBP1, CSRNP1,
CHPF2, ABCF2, CBFA2T2, ZBTB12, CNOT12, MYO9B, HAUS8, EHMT2, C2, IFNAR1, PRKCH, BAIAP2L1, PLEKHG3, POLR2H, CLCN2, UBE2R2, IGFBP5, JDP2, P3H4, FKBP10, CDC42EP1, CACNA1S, ASCL5, APOBEC3C, TFAP4,
NSD1, ADRM1, UTP4, DERPC, CHTF8, PRKAR2B, KCNB1, NAMPT, LOC102724652, CRYAA, TMEM65, SALL1, NR1D2, NKIRAS1, SFRP5, CASP7, UBE2I, ATP13A3, WLS, AKT3, DPY19L4, RGS10, PARVB, SP8, PRRT4,
CNOT2, HOXC4, EGR1, FOXF1, ZNF821, SLC44A1, URM1, TIMP1, ADNP, TRNP1, APRT, ZCCHC3, NKX3-1, FAM131A, CNOT3, NPEPPS, CTTNBP2, PPIP5K1, CKMT1B, B3GNT3, EDIL3, NPAS3, CORO1C, TENT4A, LIF,
ATP2C1, CHD2, JOSD2, FADS2, ASPDH, IGF2, BEX3, HOXC6, PRR5L, HOXA7, HOXA6, HOXA3, CDKN1B, PRKCG, CLTC, STYK1, SPOP, IRS4, TUBB4A, CRTC1, DIPK2A, EIF4B, TFE3, VEZF1, RHOC,
SKIDA1, EFNA4, ZBTB7B, SNAP29, PI4KA, IRX6, RIPPLY2, ARHGEF9, IPO8, LUC7L, FAM234A, CSNK1G3, TRIM62, EFEMP1, FRAS1, HPSE, DNAJC6, SP3, FBXO41, MEIS3, ZSWIM9, LIG1, CNTRL, C5, BASP1,
ADAMTS5, MARK4, EXOC3L2, COL2A1, MYCBP2, ERAP1, FTH1, FCHSD2, TCF7L1, NFKB1, PIK3CD, ANP32A, COMMD3-BMI1, COMMD3, BMI1, XPOT, SMARCD3, TTC9, PHLDA3, CPNE5, GABPB2, PAN3, SPTBN1, SLFN5, PLCD3,
ACBD4, CELF4, VAX2, SYT14, PFKL, SLCO4C1, TPM3, NDRG2, EGR3, ARHGEF40, ECI2, REV3L, HIF1A, EGR2, CAMSAP2, CATSPERG, LAMB2, DLX1, FOXA2, SETD1B, PIM1, MOV10, TFCP2, UBB, AMPH,
SINHCAF, PARP8, COL16A1, ZBTB37, PDF, SOX5, NFIC, TLX1, HTR3A, C10orf95, PCOLCE, ARHGEF2, SSTR2, CAPN2, GAP43, DOK4, PPP1R18, NRM, MEX3A, NRCAM, PTOV1, PCDH18, COL13A1, BRIP1, MOB1B,
LZTS3, ELAVL2, ADCK2, SUPT3H, MOB3C, TMEM35B, BATF3, ZKSCAN2, CSNK1G1, CLPX, TAGLN2, AHCYL1, FRMD5, CAMKK1, NUMA1, LRTOMT, PCMT1, MSI1, SMC1A, RIBC1, TEP1, NRARP, PRKD2, AP1G1, PTGS2,
CAMK2D, CARMIL1, PSMA2, MRPL32, HOXC5, XKR6, PLXNB3, ELOVL2, SESN2, PJA1, COL12A1, PIM3, MAP4, KAT2B, ANKS1B, FEM1A, IRS2, HIGD2B, BBS4, HDHD3, LCOR, LY6E, AXL, RNF121, LOC100133315,
RBM14-RBM4, RBM14, SOCS5, PPARGC1A, ZNF827, BRWD1, MOSPD1, FGFR1, RPEL1, PRRT2, MAZ, SH3BGRL3, ARRB2, GDF7, SCYL2, DEPDC4, CD8A, PTK6, RBMS1, MLLT3, DDAH1, CCN1, YJU2, LDB1, MARCHF9,
CDK4, CDC42BPA, SH3PXD2A, SNX11, PPP4R4, SYN2, MAPT, TCF7L2, SLIT1, TIAM1, AMOTL2, NXPH4, COL23A1, ADCY6, YARS1, TTC23, SCN9A, S100PBP, LRRC28, CBR3, IFT88, PROX1, CEP170B, SIRPA, CDH22,
KCNK9, OBSCN, CNN1, PATZ1, GABBR1, RAPGEF2, LONP1, CATSPERD, ANO6, LCN12, FBXW5, C8G, PHLPP1, ANP32E, HS3ST3B1, HOXD8, EEF1A1, PAFAH1B1, RSF1, RAB8A, AAMDC, GATA6, HPSE2, RIN2, YWHAB,
CHD4, TTC3, PIGP, SNPH, DNAJB2, BAG6, APOM, TRIP6, MEIS2, ARMC5, ZSCAN31, ZKSCAN3, TUBB4B, NRP1, SRFBP1, ATP6V1F, NPPC, MXI1, SRC, MTA1, NMRK2, GALNT7, FNTA, CDK19, AMD1,
GATAD2B, CIC, FAM53C, CDC25C, TRAF3IP2, CDC42, DISC1, RAP1A, SYT11, GON4L, TMBIM1, GDF5, LEPROT, LEPR, TLCD1, NEK8, MMP16, BRWD3, BEST1, RNF220, VLDLR, SLC9D1, DCUN1D2, RUNX1T1, KAT6B

Factor: ZNF398 (zinc finger protein 398)
